GO term: regulation of cell cycle process
Species: Drosophila melanogaster
Database: Gene Ontology annotations
Description: Any process that modulates a cellular process that is involved in the progression of biochemical and morphological phases and events that occur in a cell during successive cell replication or nuclear replication events.
Identifier: GO:0010564
Parent terms: is a regulation of cell cycle
Regulates: regulates cell cycle process
Child terms with annotated genes: regulation of sister chromatid cohesion (1); regulation of mitotic nuclear division (50); negative regulation of cell cycle process (82); regulation of centriole-centriole cohesion (1); regulation of cytokinesis (15); regulation of DNA endoreduplication (8); regulation of spindle elongation (2); regulation of cytokinetic process (5); regulation of nuclear cell cycle DNA replication (2); regulation of meiotic nuclear division (6); regulation of mitotic centrosome separation (3); regulation of centrosome cycle (6); regulation of chromosome segregation (46); regulation of attachment of spindle microtubules to kinetochore (4); positive regulation of cell cycle process (61); regulation of synaptonemal complex assembly (4); regulation of spindle organization (10); regulation of cell cycle phase transition (124); regulation of meiotic DNA double-strand break formation (3); regulation of centriole elongation (1)
Aspect: biological process
Evidence codes: IBA biological aspect of ancestor; IEA electronic annotation

Genes annotated directly (2):
- nerfin-1 (nervous fingers 1): involved in, IBA
- nerfin-2 (nervous fingers 2): involved in, IBA

Genes annotated directly: involved in, IEA (4):
- Rbf2 (Retinoblastoma-family protein 2)
- Haspin (haspin)
- Rbf (Retinoblastoma-family protein)
- Cul1 (Cullin 1)

Further genes annotated to more specific terms (202):
14-3-3epsilon Abi ago Alms1a APC4 APC7 armi Asciz ase asl aurA aurB Aven B52 barr bora Brca2 brm bru1 Bruce Bub1 Bub3 BubR1 cana Cap-D2
Cap-D3 Cap-G Cap-H2 Cdc14 Cdc16 Cdc23 Cdc27 Cdc2rk Cdc7 Cdk1 Cdk5 CG10177 CG10336 CG11839 CG13599 CG15237 CG15564 CG15602 CG17816 CG31612 CG33288 CG3793 CG43295 CG5181 CG7420
CG8142 CG9135 CG9578 chb CHES-1-like chif Chro ci cindr Claspin cnn Cp110 cv-c CycA CycD CycE CycG dap dgt3 dgt4 dgt5 dgt6 Dhc64C dpn Dsor1
dsx-c73A dup E2f1 E2f2 Egfr endos esg ex Fancd2 fbl Fbxo42 flw fzr Gcn2 glu Gorab gpp Graf grp gwl Hus1-like ida Invadolysin Klp3A kni
knrl l(2)dtl Lis-1 lmgA lok Lpin Mad Mad1 mad2 mei-41 Mfap1 Mgtor mio mir-10404-1 mir-10404-2 mir-10404-3 mir-10404-4 mir-10404-5 mir-252 mir-8 Mms19 Mnat9 Mnn1 Moe mor
mora Mos Mps1 mr mre11 mus101 mus304 mus81 Myb Myt1 N narya nbs ncd nej Nek2 nenya Ntan1 nuf otu p115 pbl pch2 PEK PolE2
Prp38 puc Rad1 Rad17 Rad9 Rae1 Rca1 Rcc1 REG RfC4 RhoGEF2 Rif1 rod rux SAK Sap30 scra Set8 sgg shtd SkpA Slik slmb SMC2 smo
Sos Spindly Sptz ssp stg sti Su(H) sub SuUR Tctp tefu tim timeout trbl tum twe tws vih vilya Wdr81 Wee1 wg wrd Xpd Z600
Zw10 Zwilch
